protein folding
Homo sapiens, Harmonizome dataset GO Biological Process Annotations 2015

The process of assisting in the covalent and noncovalent assembly of single chain polypeptides or multisubunit complexes into the correct tertiary structure. (Gene Ontology, GO_0006457)

Link: http://amigo.geneontology.org/amigo/term/GO:0006457
Set type: biological process

Genes (209):
PRKCSH, PPIF, APOA2, EMC3, CRTAP, PDIA2, BAG2, TUBA4A, MAN1B1, TBCD, FKBP4, RP2, TUBB4B, HSPA9, PPIH, TOR2A, DNAJC22, TXNDC8, HSCB, HSP90AA1, P3H1, CWC27, AIPL1, MLEC, MKKS,
FKBP5, PFDN2, DNAJA2, PDILT, HSPA1L, FKBP8, PEX19, PPIL2, CCT3, SACS, PPIL1, FKBP6, PDRG1, HSPH1, TRAP1, PPIA, FKBP3, AARS1, FKBP9, PPWD1, DNAJA4, FKBP7, DNAJC21, CDC37, FKBP1B,
BAG1, SELENOF, DNAJB2, TUBA1A, LMAN2L, TBCB, PPIAL4A, HSPE1-MOB4, TOR1A, TUBA1B, MOGS, CANX, DNAJC7, DNAJB5, HSPE1, ACTB, B2M, DNAJB11, TUBB2A, DNAJB1, TXNL1, ERO1A, FKBP15, TUBB2B, CHCHD4,
BAG5, PFDN5, P4HB, CLGN, PDIA3, QSOX1, PIGK, FKBP2, PDIA4, PTGES3, TMX1, PDIA5, FKBP1A, PPIB, PPIL3, PPIAL4D, TUBB6, DNAJB13, TTC9B, HSPA2, TBCE, CSNK2A1, DNAJC19, TOR3A, TUBB3,
CCT6A, CCT7, DNAJA1, DNLZ, DNAJC24, DNAJC4, HSPA14, PFDN6, PPIL6, CCT5, TUBA1C, HSP90B1, CLPX, ERP27, TXNDC5, GANAB, TXN, CCT6B, FKBP10, UGGT2, AIP, APCS, UGGT1, CD74, MPDU1,
DNAJB4, EDEM1, FKBP14, VBP1, TMX4, PDIA6, ERP29, BAG3, BAG4, SPHK1, NKTR, WFS1, POFUT3, LMAN1, UNC45A, FKBP11, UNC45B, CALR3, GLRX2, PPIG, RIC3, HSPBP1, PPIC, TXNDC11, PFDN4,
HSPA8, CCT8, DNAJC2, SIL1, RUVBL2, TOR4A, MESD, TTC1, PDCL, TCP1, DNAJB8, EDEM3, ST13, PRDX4, EDEM2, FKBPL, CALR, PPID, ALG12, CLU, PFDN1, HSPA5, CRYAB, DNAJA3, ATF6,
LRPAP1, GRPEL1, ITGB3, TBCA, HSPD1, ENTPD5, TOR1B, CCT4, TXNDC2, HSP90AB1, DNAJB6, HSPA4L, CCT2, AHSP, CDC37L1, TUBB4A, TXN2, DNAJC10, VAPA, PDCL3, PPIL4, RANBP2, ERO1B, TBCC, GRPEL2,
ERP44, HSPA6, PPIE, TMX3, CHORDC1, TUBB1, LTBP4, NFYC, DNAJC1
